Gene set: Daoy
Species: Homo sapiens
Database: Harmonizome dataset Sanger Dependency Map Cancer Cell Line Proteomics
Description: The Daoy cell line was established in 1985 by P. F Jacobsen of the Royal Perth Hospital in Western Australia. The line was derived from biopsy material taken from a tumor in the posterior fossa of a 4 year old boy. (Experimental Factor Ontology, EFO_0005698)
Link: https://cellmodelpassports.sanger.ac.uk/passports/SIDM00887
Set type: cell line
Association: gene-cell line associations by differential expression of genes across cell lines
Measurement: protein expression by mass spectrometry

Higher abundance (99):
- AAAS (aladin WD repeat nucleoporin)
- AARS2 (alanyl-tRNA synthetase 2, mitochondrial)
- AKAP12 (A-kinase anchoring protein 12)
- ANKLE2 (ankyrin repeat and LEM domain containing 2)
- ANKS6 (ankyrin repeat and sterile alpha motif domain containing 6)
- APIP (APAF1 interacting protein)
- BAZ1B (bromodomain adjacent to zinc finger domain 1B)
- BCAS2 (BCAS2 pre-mRNA processing factor)
- BCLAF1 (BCL2 associated transcription factor 1)
- BLTP2 (bridge-like lipid transfer protein family member 2)
- BNIP1 (BCL2 interacting protein 1)
- BTBD8 (BTB domain containing 8)
- CAPS (calcyphosine)
- CCDC126 (coiled-coil domain containing 126)
- CCDC170 (coiled-coil domain containing 170)
- CDC5L (cell division cycle 5 like)
- CDCA8 (cell division cycle associated 8)
- CDKAL1 (CDKAL1 threonylcarbamoyladenosine tRNA methylthiotransferase)
- COL6A1 (collagen type VI alpha 1 chain)
- COL6A2 (collagen type VI alpha 2 chain)
- CRCP (CGRP receptor component)
- DERL2 (derlin 2)
- EPHB2 (EPH receptor B2)
- ERAL1 (Era like 12S mitochondrial rRNA chaperone 1)
- EVA1A (eva-1 homolog A, regulator of programmed cell death)
- F2 (coagulation factor II, thrombin)
- FANCI (FA complementation group I)
- FTSJ3 (FtsJ RNA 2'-O-methyltransferase 3)
- GPATCH4 (G-patch domain containing 4 (gene/pseudogene))
- HNRNPC (heterogeneous nuclear ribonucleoprotein C)
- HNRNPL (heterogeneous nuclear ribonucleoprotein L)
- ICAM1 (intercellular adhesion molecule 1)
- ILF3 (interleukin enhancer binding factor 3)
- INHBA (inhibin subunit beta A)
- KHDRBS1 (KH RNA binding domain containing, signal transduction associated 1)
- LMNB1 (lamin B1)
- LSG1 (large 60S subunit nuclear export GTPase 1)
- LYAR (Ly1 antibody reactive)
- MATR3 (matrin 3)
- MICAL2 (microtubule associated monooxygenase, calponin and LIM domain containing 2)
- MKI67 (marker of proliferation Ki-67)
- MMS19 (MMS19 cytosolic iron-sulfur assembly component)
- MPHOSPH10 (M-phase phosphoprotein 10)
- MPI (mannose phosphate isomerase)
- MYBBP1A (MYB binding protein 1a)
- NDC1 (NDC1 transmembrane nucleoporin)
- NEDE (nephropathy, progressive, with deafness)
- NFRKB (nuclear factor related to kappaB binding protein)
- NGDN (neuroguidin)
- NIFK (nucleolar protein interacting with the FHA domain of MKI67)
- NKIRAS2 (NFKB inhibitor interacting Ras like 2)
- NOL10 (nucleolar protein 10)
- NOL7 (nucleolar protein 7)
- NRAS (NRAS proto-oncogene, GTPase)
- NRP2 (neuropilin 2)
- NUP153 (nucleoporin 153)
- PAK1IP1 (PAK1 interacting protein 1)
- PALS2 (protein associated with LIN7 2, MAGUK p55 family member)
- PGP (phosphoglycolate phosphatase)
- PRPF19 (pre-mRNA processing factor 19)
- PRPF4 (pre-mRNA splicing tri-snRNP complex factor PRPF4)
- PTGFRN (prostaglandin F2 receptor inhibitor)
- PURB (purine rich element binding protein B)
- PWWP2A (PWWP domain containing 2A)
- PXDN (peroxidasin)
- QKI (QKI, KH domain containing RNA binding)
- RACGAP1 (Rac GTPase activating protein 1)
- RALA (RAS like proto-oncogene A)
- RAP1A (RAP1A, member of RAS oncogene family)
- RASA1 (RAS p21 protein activator 1)
- RBM28 (RNA binding motif protein 28)
- RIF1 (replication timing regulatory factor 1)
- RNF5 (ring finger protein 5)
- RPL7L1 (ribosomal protein L7 like 1)
- RPS19BP1 (ribosomal protein S19 binding protein 1)
- RRP1B (ribosomal RNA processing 1B)
- RRP36 (ribosomal RNA processing 36)
- SAFB2 (scaffold attachment factor B2)
- SLC38A2 (solute carrier family 38 member 2)
- SNIP1 (Smad nuclear interacting protein 1)
- SNORA49 (small nucleolar RNA, H/ACA box 49)
- SNW1 (SNW domain containing 1)
- SNX33 (sorting nexin 33)
- SRPRB (SRP receptor subunit beta)
- SSBP1 (single stranded DNA binding protein 1)
- STX18 (syntaxin 18)
- SURF6 (surfeit 6)
- TFB1M (transcription factor B1, mitochondrial)
- TGFBI (transforming growth factor beta induced)
- TMEM214 (transmembrane protein 214)
- TMEM9 (transmembrane protein 9)
- TNC (tenascin C)
- TOMM20 (translocase of outer mitochondrial membrane 20)
- TPR (translocated promoter region, nuclear basket protein)
- USP16 (ubiquitin specific peptidase 16)
- USP33 (ubiquitin specific peptidase 33)
- WDR46 (WD repeat domain 46)
- ZC3H14 (zinc finger CCCH-type containing 14)
- ZNF346 (zinc finger protein 346)

Lower abundance (99):
A2M, AACS, ABCC6, ABHD12, ADK, AGL, AHCY, ANKRD44, APRT, ARHGEF34P, AVEN, B4GALT4, BDH1, BMI1, BNIP3L, CACNA2D2, CARHSP1, CBL, CCAR1, CDC34, CDH11, CNOT3, COG4, DAB2, DAPK1,
DIAPH2, EIF2B5, EVPL, FAM120C, FN3KRP, FPGS, GHDC, GNPDA1, HAUS7, IBA57, IPO9, KCTD1, KEAP1, KIF3B, KMT2C, LSP1, LUC7L2, MAPK14, MED1, MEN1, MFGE8, MIB1, MS4A1, MTCL2, MTOR,
MUC3A, NANS, NECAP1, NUBP1, NUBP2, OR4K3, PCID2, PDK1, PECR, PEX5, PHLDB1, PLPP6, POLD2, POU6F2, PPA2, PPP6C, PSMD10, PTP4A2, PTPRS, PTRHD1, RASSF5, RBKS, RBM26, RNASEH2B, RPIA,
RPS6KA1, SCARB1, SCML2, SCO2, SFT2D3, SLC25A40, SMARCD2, SNX15, SPG7, SPINT1, STK4, STX11, TCEAL4, TDRD3, TGFB2, TMBIM6, TMEM179B, TMEM184C, TSC22D2, UBAP1, UBN1, UPF2, VPS53, XPNPEP1
